GO term: atrioventricular valve development
Species: Canis lupus familiaris
Database: Gene Ontology annotations
Description: The progression of the atrioventricular valve over time, from its formation to the mature structure.
Identifier: GO:0003171
Synonyms: AV valve development
Parent terms: is a heart valve development
Child terms with annotated genes: mitral valve development (11); tricuspid valve development (7); atrioventricular valve morphogenesis (17)
Aspect: biological process
Evidence codes: IEA electronic annotation

Genes annotated directly (2):
- TBX20 (T-box transcription factor 20): involved in, IEA
- BMPR1A (bone morphogenetic protein receptor type 1A): involved in, IEA

Further genes annotated to more specific terms (17):
SMAD6 HEYL MRPL17 BMPR2 SLIT3 ZFPM1 GATA4 ACVR1 HEY2 ADAMTS19 TGFBR2 TGFB2 TWIST1 NOTCH1 SMAD4 SOX4 GJA5
